progressive myoclonus epilepsy 9
Homo sapiens, Rat Genome Database disease ontology annotations

A progressive myoclonus epilepsy characterized by childhood-onset severe myoclonic and tonic-clonic seizures and early-onset ataxia that has material basis in homozygous or compound heterozygous mutation in the LMNB2 gene on chromosome 19p13.3.

Identifier: DOID:0111450
Synonyms: EMP9; EPM9; PME type 9; progressive myoclonic epilepsy 9; progressive myoclonic epilepsy due to LMNB2 deficiency; progressive myoclonic epilepsy type 9
Parent terms: is a autosomal recessive disease; is a progressive myoclonus epilepsy
Evidence codes: IAGP association of genotype and phenotype

Genes annotated directly (1):
- LMNB2 (lamin B2): IAGP from ClinVar; IAGP from OMIM; IAGP from ClinVar PMID:25741868; 1 more
